Gene set: SSH1
Species: Homo sapiens
Database: Harmonizome dataset Pathway Commons Protein-Protein Interactions
Description: slingshot protein phosphatase 1. The protein encoded by this gene belongs to the slingshot homolog (SSH) family of phosphatases, which regulate actin filament dynamics. The SSH proteins dephosphorylate and activate the actin binding/depolymerizing factor cofilin, which subsequently binds to actin filaments and stimulates their disassembly. Cofilin is inactivated by kinases such as LIM domain kinase-1 (LIMK1), which may also be dephosphorylated and inactivated by SSH proteins. The SSH family thus appears to play a role in actin dynamics by reactivating cofilin proteins. Alternatively spliced transcript variants encoding different isoforms have been described for this gene. [provided by RefSeq, Aug 2011] (NCBI Entrez Gene Database, 54434)
Link: http://www.ncbi.nlm.nih.gov/gene/54434
Set type: interacting protein
Association: protein-protein associations from low-throughput or high-throughput protein-protein interaction data
Measurement: association by data aggregation

Genes (58):
- ACP2 (acid phosphatase 2, lysosomal)
- ACTA1 (actin alpha 1, skeletal muscle)
- ACTB (actin beta)
- ADNP (activity dependent neuroprotector homeobox)
- ADNP2 (ADNP homeobox 2)
- AGL (amylo-alpha-1,6-glucosidase and 4-alpha-glucanotransferase)
- ARPC2 (actin related protein 2/3 complex subunit 2)
- BARD1 (BRCA1 associated RING domain 1)
- C2orf69 (chromosome 2 open reading frame 69)
- CBX1 (chromobox 1)
- CBX3 (chromobox 3)
- CBX5 (chromobox 5)
- CCDC148 (coiled-coil domain containing 148)
- CFL1 (cofilin 1)
- CFL2 (cofilin 2)
- CHAF1A (chromatin assembly factor 1 subunit A)
- CHAF1B (chromatin assembly factor 1 subunit B)
- CHAMP1 (chromosome alignment maintaining phosphoprotein 1)
- CHD3 (chromodomain helicase DNA binding protein 3)
- CHD4 (chromodomain helicase DNA binding protein 4)
- CORO1B (coronin 1B)
- CXCL12 (C-X-C motif chemokine ligand 12)
- CXCR4 (C-X-C motif chemokine receptor 4)
- DSTN (destrin, actin depolymerizing factor)
- DTNA (dystrobrevin alpha)
- EIF5B (eukaryotic translation initiation factor 5B)
- ELAVL1 (ELAV like RNA binding protein 1)
- FAT1 (FAT atypical cadherin 1)
- FMN1 (formin 1)
- H2AC4 (H2A clustered histone 4)
- H2AC7 (H2A clustered histone 7)
- H2AZ2 (H2A.Z variant histone 2)
- H2BC3 (H2B clustered histone 3)
- H2BC7 (H2B clustered histone 7)
- H3-4 (H3.4 histone, cluster member)
- H4C6 (H4 clustered histone 6)
- INTS1 (integrator complex subunit 1)
- KPNA3 (karyopherin subunit alpha 3)
- KPNA4 (karyopherin subunit alpha 4)
- LIMK1 (LIM domain kinase 1)
- LIMK2 (LIM domain kinase 2)
- NINL (ninein like)
- NLN (neurolysin)
- NRF1 (nuclear respiratory factor 1)
- PAK4 (p21 (RAC1) activated kinase 4)
- POGZ (pogo transposable element derived with ZNF domain)
- PRKACA (protein kinase cAMP-activated catalytic subunit alpha)
- PRKD1 (protein kinase D1)
- PRKD2 (protein kinase D2)
- SIRT7 (sirtuin 7)
- SMARCA4 (SWI/SNF related BAF chromatin remodeling complex subunit ATPase 4)
- TRIM28 (tripartite motif containing 28)
- TUT4 (terminal uridylyl transferase 4)
- XRCC6 (X-ray repair cross complementing 6)
- YWHAB (tyrosine 3-monooxygenase/tryptophan 5-monooxygenase activation protein beta)
- YWHAQ (tyrosine 3-monooxygenase/tryptophan 5-monooxygenase activation protein theta)
- YWHAZ (tyrosine 3-monooxygenase/tryptophan 5-monooxygenase activation protein zeta)
- ZBED4 (zinc finger BED-type containing 4)
